SMYD3 (SET and MYND domain containing 3)
Homo sapiens, ChEA3 tissue library, innate immunity

Content: genes co-expressed with the factor in samples of this tissue

Co-expressed genes (300):
CDK6, OLA1, UCHL5, VTA1, ATXN10, PSAT1, FIBCD1, SPOCK1, RPL5, CEP57, SRP9, DENR, BIVM, RSL24D1, PRPF38A, SPIN4, HBS1L, TMED10P2, PHGDH, CENPV, DCUN1D5, PCDHB6, MICU2, ERGIC2, LRRC3B,
STAR, ASNS, COPS8, RP11-371A22.1, SH3YL1, PAFAH1B3, TOMM20, CCNB1IP1, EIF3H, FLRT1, CCDC43, RP11-618I10.1, SLC27A2, GCSH, RO60, SYTL5, TSN, RPIA, MOB4, PYCR1, YBX1, EID1, CDK20, ZNF512, ELOVL5,
ELN, MAGEB2, MOCS2, RPRD1A, SNRNP27, CPNE4, SFXN1, VBP1, ZNF286A, UBXN10, C2CD4C, AGPAT5, POLR2M, ANP32E, DNM1, UBE2V2, CPS1, KHDRBS2, CHRM3, STT3A, RBMX, NONO, SLC27A6, TAF9B, ATAD1,
ADCY8, NAP1L4, LDHB, RBBP4, BMS1P10, SKA2, CCP110, MORF4L2, LIN7A, TTC9B, MYO6, SERBP1, TCF12, TDRP, CANX, ZNF849P, CAPRIN2, PRAF2, TBL1XR1, FAM81B, VMA21, GRPEL2, LRRCC1, NECAB2, EXOSC6,
PCDHB8, SEC63, NPTXR, ZNF292, BEX2, RND3, MARCHF6, PCMTD2, SYT3, UCHL1, TSPYL4, ALPK2, FAM216A, MYH15, FSIP1, CRIP2, BCKDHB, VGLL4, LIN7C, FLNC, HMCN1, MAL2, NUDCD2, FAT1, COX7A2L,
SGIP1, AARS1, HMGB1, TAC1, PCDHGC3, ZFAND1, FOXP2, TKTL1, NUDT21, PTGES3, DCTN5, COCH, LIX1L, PTPRK, LAPTM4B, WDR27, OARD1, MRPS10, IPO9, CRABP1, NGRN, GABRG2, SCRN3, OLFM3, SLC30A9,
EIF4G3, EEF1G, ERLIN2, DUT, SHC2, LZTS1, DPF3, MUM1, NDFIP2, PTPRR, SUPT16H, B4GALNT1, BRD3OS, AR, MLF1, TMEM215, C22orf46P, DPY19L3, NFYB, ASS1, PCLAF, COL27A1, FRMD5, MED28, TMEM14A,
PHLDA1, FUT8, PTPRN2, TRMT10A, HDAC2, CFAP36, SUCLA2, TSNAX, AFAP1, PPAT, ZNF117, TMEM198, CFAP298, HACD3, KBTBD7, EFCAB7, ZNF385D, TTBK1, HSPA4L, ZNF521, SLC16A2, CEBPG, PEX5L, SNRPN, CWC27,
PCLO, CALU, CNST, TCEAL5, BBS7, HNRNPA3P6, CETN3, IFT57, XPOT, EBNA1BP2, PPFIBP1, UNC79, PCDH8, PCM1, NPM1, BMP5, EDIL3, NAP1L1P1, ZNF451, GFPT1, SET, CAMK2D, UST, PDHA1, ARHGDIG,
CRYAB, GMCL1, EPB41L5, HSBP1, COXFA4L2, RBM8A, ETV4, CACYBPP2, PRR16, STXBP5L, STAU2, AMOTL1, NDUFA5, PDS5B, GNG4, MRFAP1L1, TUBB3, EI24, TP53RK, BEX1, CLSTN2, RFX7, HLTF, ZNF664, LEPROTL1,
PDCD4, FAM234B, PHF14, PLXNB1, PRICKLE1, PAFAH1B2, NASP, ODAD4, PPFIA3, CMAS, RIMS3, TEAD1, PCDHGB4, PPIL4, XPR1, NCBP2, HS2ST1, CDK15, MATR3, KLC4, ETV1, ZFYVE9, PAAF1, FSTL5, NPY5R,
TVP23C-CDRT4, SARS1, DROSHA, FOXJ3, TUSC3, DNALI1, CBX5, WASF1, BTF3L4, APBA2, CHD7, SLC25A4, CLNS1A, SPIN1, MRPL42, UBA5, TRMT11, PTPRG, AMER2, MSANTD4, ARPP21, STRAP, RP11-618I10.4, RNF180, MYO16
